Organism: Homo sapiens
Source: GenCC gene-disease validity submissions

Genes (1):
- SLC9A1 (solute carrier family 9 member A1): limited (autosomal recessive, Ambry Genetics); moderate (autosomal recessive, ClinGen) PMID:10199808 PMID:23715323; strong (autosomal recessive, Labcorp Genetics (formerly Invitae)) PMID:9335342 PMID:10199808; supportive (autosomal recessive, Orphanet) PMID:25205112; 1 more

Disease: Lichtenstein-Knorr syndrome
Identifier: MONDO:0014572
